# triose-phosphate isomerase activity (GO:0004807)

Organism: Homo sapiens
Source: miEAA, GO Annotations indirect mature

microRNAs (66):
hsa-miR-10a-5p, hsa-miR-1207-5p, hsa-miR-1255a, hsa-miR-1255b-5p, hsa-miR-125a-5p, hsa-miR-1266-3p, hsa-miR-140-3p, hsa-miR-15a-5p, hsa-miR-16-5p, hsa-miR-193b-3p, hsa-miR-195-5p, hsa-miR-1976, hsa-miR-2116-5p, hsa-miR-22-5p, hsa-miR-26b-3p, hsa-miR-30a-5p, hsa-miR-30c-1-3p, hsa-miR-30c-2-3p, hsa-miR-3202, hsa-miR-320a-3p, hsa-miR-320b, hsa-miR-331-3p, hsa-miR-3616-3p, hsa-miR-3622a-5p, hsa-miR-383-3p,
hsa-miR-432-3p, hsa-miR-4436b-3p, hsa-miR-4468, hsa-miR-4476, hsa-miR-4533, hsa-miR-4632-5p, hsa-miR-4677-5p, hsa-miR-4717-5p, hsa-miR-4719, hsa-miR-4722-3p, hsa-miR-4736, hsa-miR-4763-3p, hsa-miR-483-3p, hsa-miR-5004-3p, hsa-miR-5008-5p, hsa-miR-564, hsa-miR-578, hsa-miR-582-5p, hsa-miR-593-5p, hsa-miR-6081, hsa-miR-6089, hsa-miR-615-3p, hsa-miR-649, hsa-miR-6727-3p, hsa-miR-6731-5p,
hsa-miR-6735-5p, hsa-miR-6744-5p, hsa-miR-6747-3p, hsa-miR-6755-5p, hsa-miR-6788-5p, hsa-miR-6871-5p, hsa-miR-6876-5p, hsa-miR-6878-5p, hsa-miR-6879-5p, hsa-miR-7150, hsa-miR-7153-3p, hsa-miR-7515, hsa-miR-767-5p, hsa-miR-7843-5p, hsa-miR-8085, hsa-miR-873-5p
